# CCR5

Organism: Homo sapiens
Source: miEAA, miRTarBase mature

microRNAs (33):
hsa-miR-4287, hsa-miR-5008-3p, hsa-miR-5193, hsa-miR-4685-3p, hsa-miR-7157-3p, hsa-miR-548z, hsa-miR-6832-3p, hsa-miR-548bb-3p, hsa-miR-6769b-3p, hsa-miR-4723-3p, hsa-miR-6817-3p, hsa-miR-548ac, hsa-miR-6868-3p, hsa-miR-6889-3p, hsa-miR-548d-3p, hsa-miR-211-5p, hsa-miR-3182, hsa-miR-1237-3p, hsa-miR-204-5p, hsa-miR-203a-3p, hsa-miR-6873-3p, hsa-miR-548h-3p, hsa-miR-7113-3p, hsa-miR-1248, hsa-miR-7110-3p,
hsa-miR-510-3p, hsa-miR-6737-3p, hsa-miR-6845-3p, hsa-miR-4469, hsa-miR-6867-3p, hsa-miR-3183, hsa-miR-660-3p, hsa-miR-6800-3p
